Organism: Homo sapiens
Source: MSigDB 2026.2.Hs, GO biological process

Members (109):
AP1G1, ARID5A, AZGP1, B2M, BTK, CADM1, CD160, CD1A, CD1B, CD1C, CD1D, CD1E, CD226, CD55, CD7, CD81, CLCF1, CLNK, CRTAM, CYRIB, DENND1B, FADD, FBXO38, FZD5, HLA-A,
HLA-B, HLA-C, HLA-DRA, HLA-DRB1, HLA-DRB3, HLA-E, HLA-F, HLA-G, HLA-H, HMCES, HSPD1, IL12A, IL12B, IL12RB1, IL18, IL18R1, IL1B, IL1R1, IL21, IL23A, IL23R, IL4, IL40, IL6, KIR2DL4,
KLHL22, KLRC1, KLRC2, KLRC3, KLRC4, KLRC4-KLRK1, KLRD1, KLRK1, KMT5B, KMT5C, LAMP1, MAD2L2, MALT1, MAP3K7, MLH1, MR1, MSH2, NCR3, NECTIN2, NLRP3, NMU, PAXIP1, PIK3C3, PMS2, PRKAA1,
PRKCZ, PVR, RAET1E, RAET1G, RAET1L, RASGRP1, RASGRP4, RIF1, RSAD2, SECTM1, SH2D1B, SHLD1, SHLD2, SHLD3, SLAMF1, SLAMF6, SLC22A13, STX7, TBX21, TFRC, TGFB1, TNFSF13, TNFSF4, TP53BP1, TRAF2,
TRAF6, TREM2, ULBP1, ULBP2, ULBP3, XCL1, YWHAG, ZBTB1, ZP3

Gene set: GOBP_POSITIVE_REGULATION_OF_LYMPHOCYTE_MEDIATED_IMMUNITY
positive regulation of lymphocyte mediated immunity
Exact source: GO:0002708
